# P08393

Organism: Homo sapiens
Source: Harmonizome dataset Virus MINT Protein-Viral Protein Interactions
Set type: viral protein
Association: protein-viral protein associations from curated protein interaction studies
Measurement: association by literature curation

viral protein derived from Human herpesvirus 1 (strain 17) (Virus MINT)

Genes (8):
- CBL (Cbl proto-oncogene)
- CCND3 (cyclin D3)
- HDAC3 (histone deacetylase 3)
- HDAC4 (histone deacetylase 4)
- HDAC5 (histone deacetylase 5)
- HDAC7 (histone deacetylase 7)
- SH3KBP1 (SH3 domain containing kinase binding protein 1)
- USP7 (ubiquitin specific peptidase 7)
